GO term: regulation of long-chain fatty acid import into cell
Species: Mus musculus
Database: Gene Ontology annotations
Description: Any process that modulates the frequency, rate or extent of long-chain fatty acid import into a cell.
Identifier: GO:0140212
Parent terms: is a regulation of fatty acid transport
Regulates: regulates long-chain fatty acid import into cell
Child terms with annotated genes: regulation of long-chain fatty acid import across plasma membrane (7); negative regulation of long-chain fatty acid import into cell (4); positive regulation of long-chain fatty acid import into cell (4)
Aspect: biological process
Evidence codes: IEA electronic annotation; IMP mutant phenotype; ISO sequence orthology

Genes annotated directly (1):
- Eprs1 (glutamyl-prolyl-tRNA synthetase 1): involved in, IMP PMID:28178239; IEA; ISO

Further genes annotated to more specific terms (8):
- Acsl1 (acyl-CoA synthetase long-chain family member 1)
- Irs2 (insulin receptor substrate 2)
- Acsl5 (acyl-CoA synthetase long-chain family member 5)
- Fabp3 (fatty acid binding protein 3, muscle and heart)
- Thbs1 (thrombospondin 1)
- Akt2 (Akt serine/threonine kinase 2)
- Acsl6 (acyl-CoA synthetase long-chain family member 6)
- Akt1 (Akt serine/threonine kinase 1)
